Relations of Homo sapiens CGB8 in curated interaction databases, through Pathway Commons

CGB8 interacts with APP (BioGRID) [PMID 21832049]; CFTR (IntAct) [PMID 35156780]; CGA (IntAct/DIP/BioGRID/HPRD) [PMID 7922031, 8202136, 10373373, 10563789, 31467278]; CLSTN3 (BioGRID) [PMID 33961781]; DDX39A (BioGRID) [PMID 32393512]; DNAJC5 (IntAct/BioGRID) [PMID 29997244]; FBLN1 (BioGRID) [PMID 33961781]; GPHA2 (IntAct) [PMID 12045258]; IGSF3 (BioGRID) [PMID 33961781]; LHCGR (HPRD) [PMID 2254302]; NID2 (BioGRID) [PMID 33961781]; NLGN3 (IntAct/BioGRID) [PMID 25464930]; PLAC1 (BioGRID) [PMID 33961781]; SMCP (IntAct/BioGRID) [PMID 32296183]; TRIP6 (BioGRID) [PMID 33961781].
CGB8 is in a complex with CGA (IntAct) [PMID 7922031, 14681455].